Organism: Homo sapiens
Source: ChEA3 tissue library, muscle
Content: genes co-expressed with the factor in samples of this tissue

Co-expressed genes (300):
ZNF791, ZNF141, ZNF100, ZNF570, ZNF737, ZNF253, ZNF708, ZNF283, ZNF208, ZNF44, ZNF674, ZNF721, TAS2R4, ZRANB3, THAP6, ZNF543, ZNF430, ZNF808, ZNF383, ZNF626, MYCBPAP, SANBR, COX6B2, LRRC37A3, TRMT10B,
ZNF615, ZNF680, ZNF234, ZNF429, SGK3, ZNF440, NPM1P8, ARL17B, ZNF483, CENPC, RP5-1063M23.3, MS4A10, AC073333.1, ZNF264, C2orf92, CYP3A4, ZNF138, ZNF665, ZNF43, RP11-526A4.1, ZNF549, HMGB1P39, RP11-583F2.1, AMD1P4, MOGAT3,
CATSPERB, CRX, ZNF506, ATG10, ALOX12P2, KANSL1L, LCN15, SMG1P7, MCPH1, TAF8, IZUMO1, ZNF225, ZNF557, RPSAP36, DDI2, EPC1, SLC25A16, ACKR2, ZFP42, ZNF675, CCDC66, SLC60A2, LY9, GPALPP1, SLC4A5,
TRIM13, PTPN7, HAMP, AP006285.1, AP006285.2, ZNF891, NANOG, ACOXL, RP11-570L14.1, BCLAF3, ZNF681, TSEN2, LPAL2, ZNF726, GTF2IP7, ABCC9, MORN3, LA16C-431H6.6, PZP, ZNF280D, STMND1, RP11-586D19.1, AL136097.1, AC111200.2, SHPRH,
TRAPPC2, GUSBP2, LRRC74B, BAZ2B, ZNF546, ZNF486, NEK5, ZNF844, KLRG1, ESCO1, ZNF701, PIAS2, PIGL, TMEM116, SMG1P6, TERB1, ZNF714, ZNF605, VWA5B1, ZNF254, ZNF774, MRPS17P1, KIN, CIBAR1P2, CATSPER2,
SEC14L6, ZNF876P, CEP350, ANKRD12, TRNT1, AL023875.1, ZNF573, ZNF638, PRAM1, KCNG4, SPIB, ZNF766, FER1L5, PCDHGA8, ZNF157, NOL9, AKAP9, CCDC62, PDCD6IPP2, METTL6, UNC79, ANKRD62, ZNF736, KLK10, AP4S1,
ZNF70, RP11-252A24.2, RHBG, ANKAR, AC010287.1, NLRP12, ZNF347, RP11-1023L17.1, ICE2, C6orf163, DLEC1, HOGA1, XKR5, DLEU1, TRIM73, ZNF490, CYP4F8, ZNF667, ZNF431, IL12RB1, ZNF17, USP37, RSBN1L, AF111168.1, ZNF713,
RP3-403A15.5, ZNF527, BMS1P1, RPS2P45, AP3B2, UGT1A1, APC, GAPVD1, AC017081.1, AC017081.3, SH2D6, C9orf85, N4BP2L2, GABPB2, AC105339.1, BNIP3P37, CYP4A11, MEIOC, PLGLB1, AP005901.1, KRABD5, ZNF548, ANKS4B, TCEANC, SLC28A2,
H2BC26, PPP5D1P, MEFV, AC024560.3, ZC3H6, ZNF529, ZNF492, TYW5, AFG2A, USP49, DPH6, SPATA31C1, STRC, TMEM78, CASP10, ZNF233, CASP16P, VPS13C, ZNF107, ZBTB37, DIAPH2, HYCC2, CEP57L1, LTN1, RP11-52B19.10,
RP11-9J18.1, AARD, NLRC3, ASH1L, ZNF257, VTI1A, AC156455.2, CFAP97D1, SLAMF6, HOOK3, MPLKIP, AC016712.1, AICDA, ZNF814, ECT2L, KLRK1, CRLF3, ZNF765, NDE1P2, ZNF250, VPS13A, LRIG2, ZNF85, TBC1D30, SCAF8,
ZNF320, FADS6, GPR155, SMG1P5, ACTG1P10, METTL8, CFAP221, ZNF782, ZNF91, ICA1L, USP15, PLEKHM3, LRCH3, RPL21P135, ANKRD30B, RP11-347C12.1, ZFP14, ZNF90P3, ZBTB35, BMS1P10, SLC71A3P, TMEM145, SLC38A6, FAM186A, NPAT,
ZNF826P, CFAP74, RP11-849H4.2, ZBTB25, RPSAP16, SHISAL2A, SPP2, RP11-767N6.2, AL365202.1, AC009060.1, GPATCH2L, AGO3, MDM4, CHRNB4, SCAI, NRDE2, UGT2B15, PCDHB11, AGBL3, DMD, NUGGC, MTPAP, CCDC27, DNAI4, FAM106A

Transcription factor: ZNF595 (zinc finger protein 595)
